# retinitis pigmentosa 76

Organism: Xenopus tropicalis
Source: Alliance of Genome Resources disease annotations
Evidence codes: IEA electronic annotation

A retinitis pigmentosa that has material basis in homozygous or compound heterozygous mutation in the POMGNT1 gene on chromosome 1p34.

Associated genes (1):
- pomgnt1 (protein O-linked mannose N-acetylglucosaminyltransferase 1 (beta 1,2-)): implicated via orthology, IEA based on POMGNT1 (Hsa)

Identifier: DOID:0061103
Synonyms: RP76
Parent terms: is a autosomal recessive disease; is a retinitis pigmentosa
